Phenotype: ventricular zone
Species: Danio rerio
Database: ZFIN single-gene phenotypes, by affected structure or process
Description: Proliferative region that is part of the ventricular system.  The cells directly face the ventricle.
Identifier: ZFA:0001083
Synonyms: ventricular zones
Parent terms: is a anatomical entity; is a proliferative region; part of ventricular system
Aspect: zebrafish anatomy

Genes whose perturbation gives this phenotype (15):
- armc9 (armadillo repeat containing 9): (ciliated) WT + CRISPR3-armc9 + CRISPR4-armc9 ZDB-PUB-170621-14; (cilium decreased amount) WT + CRISPR1-armc9 + CRISPR2-armc9 ZDB-PUB-170621-14; (cilium decreased amount) WT + CRISPR3-armc9 + CRISPR4-armc9 ZDB-PUB-170621-14; 1 more
- arnt2 (aryl hydrocarbon receptor nuclear translocator 2): (neuron projection decreased amount) WT + MO2-arnt2 ZDB-PUB-090112-1
- ccsapb (centriole, cilia and spindle associated protein b): (cell apoptotic) AB + MO1-ccsapb + MO4-tp53 ZDB-PUB-120412-14
- dre-mir-107 (microRNA 107): (neuroblast (sensu Vertebrata) increased amount) dre-mir-107<ya301/ya301> ZDB-PUB-150211-24
- elf3 (E74 like ETS transcription factor 3): (decreased distribution) AB + MO1-elf3 ZDB-PUB-221118-3; (decreased distribution) AB + MO2-elf3 ZDB-PUB-221118-3
- etfa (electron transfer flavoprotein subunit alpha): (glial cell (sensu Vertebrata) increased size) etfa<vu463/vu463> ZDB-PUB-130710-30
- fezf2 (FEZ family zinc finger 2): (Notch signaling pathway decreased process quality) fezf2<m808/m808>; s2503Tg ZDB-PUB-141018-8; (Notch signaling pathway decreased process quality) fezf2<m808/m808> ZDB-PUB-141018-8
- gabra2a (gamma-aminobutyric acid type A receptor subunit alpha2a): (spatial pattern) AB + MO1-gabra2a ZDB-PUB-171113-12
- gba1 (glucosylceramidase beta 1): (macrophage increased amount) gba1<zf3252/zf3252> (AB/TL) ZDB-PUB-220323-35; (macrophage increased distribution) gba1<zf3252/zf3252> (AB/TL) ZDB-PUB-220323-35
- lnc.tie1 (lnc RNA tyrosine kinase with immunoglobulin-like and EGF-like domains 1, antisense): (decreased size) s843Tg + MO1-lnc.tie1 + MO2-lnc.tie1 ZDB-PUB-180508-3
- ptpn21 (protein tyrosine phosphatase non-receptor type 21): (increased size) WT + MO1-ptpn21 ZDB-PUB-071001-19; (cell increased mass density) WT + MO1-ptpn21 ZDB-PUB-071001-19
- rnaset2 (ribonuclease T2): (damaged) rnaset2<umc4/umc4> ZDB-PUB-110110-15; (astrocyte increased amount) rnaset2<umc4/umc4> ZDB-PUB-110110-15
- sart1 (spliceosome associated factor 1, recruiter of U4/U6.U5 tri-snRNP): (decreased amount) sart1<zf633/zf633> (TL) ZDB-PUB-201028-1; (spatial pattern) sart1<zf633/zf633> (TL) ZDB-PUB-201028-1
- txnb (thioredoxin b): (apoptotic process increased occurrence) WT + MO1-txnb + MO5-tp53 ZDB-PUB-190717-5
- wdr73 (WD repeat domain 73): (cell decreased amount) WIK + MO1-wdr73 ZDB-PUB-150416-6; (cell amount) WIK + MO1-wdr73 ZDB-PUB-150416-6
